Organism: Mus musculus
Source: MSigDB 2026.2.Mm, Mammalian Phenotype Ontology

Members (1895):
1700016L21Rik, 2300002M23Rik, Aaas, Aars1, Abca1, Abca2, Abcb11, Abcb1a, Abcb4, Abcc10, Abcc4, Abcc9, Abhd11, Abhd16a, Abhd5, Abhd6, Abl1, Abl2, Acacb, Acbd5, Ace, Acer1, Ache, Acot13, Acox1,
Acp1, Acp2, Acsl3, Acsl4, Acsm3, Acta1, Actb, Actg1, Actn4, Ada, Adam17, Adam22, Adamts1, Adamts10, Adamts17, Adamtsl2, Adar, Adck2, Adcy3, Adcyap1, Adcyap1r1, Add1, Adgra1, Adgrf5, Adgrg7,
Adh1, Adh7, Adipoq, Adk, Adnp, Adra2b, Adrb2, Aebp1, Afg3l2, Ager, Ago1, Agpat1, Agpat2, Agr2, Agrp, Agt, Agtpbp1, Agtr1a, Agtr2, Ahi1, Ahnak, Ahr, Aifm1, Aire, Airn,
Akap11, Akap6, Akap9, Akr1b1, Akt1, Akt2, Aktip, Aldh2, Aldh5a1, Alk, Alkal2, Alox8, Aloxe3, Alpl, Amelx, Ampd2, Angptl2, Angptl8, Ank, Ank1, Ank2, Ankfn1, Ankfy1, Ankrd11, Ano1,
Anp32b, Anxa1, Anxa2, Anxa6, Ap1g1, Ap1m2, Ap1s2, Apba2, Apc, Apln, Aplnr, Aplp1, Apobec2, Apoe, Apol6, App, Aprt, Aqp1, Aqp11, Aqp2, Aqp5, Ar, Araf, Arcn1, Arhgap1,
Arhgap17, Arhgap25, Arhgef11, Arid1b, Arid5b, Arih2, Arl16, Arl4d, Arl6ip5, Armc5, Arpc2, Arrdc3, Arsb, Arv1, Arx, Asah1, Asap1, Ascl5, Ash1l, Asl, Asns, Aspa, Aspm, Asxl1, Asxl2,
Ate1, Atf2, Atf4, Atf5, Atg7, Atm, Atn1, Atp1a3, Atp2a2, Atp2b1, Atp2b2, Atp5f1a, Atp5if1, Atp6ap2, Atp6v0a1, Atp6v0a4, Atp6v1b2, Atp7a, Atp7b, Atp8a2, Atpaf1, Atpaf2, Atr, Atrx, Atxn1,
Atxn1l, Atxn2, Atxn3, Atxn7, Auts2, Avpr2, B3galt2, B4galt1, Bace1, Bag3, Bambi, Barhl2, Barx2, Basp1, Bax, Baz1b, Bbs10, Bbs4, Bbs7, Bbx, Bcat2, Bckdk, Bcl2, Bcl6, Bcr,
Bcs1l, Bdnf, Bgn, Bhlha15, Bhlhe22, Bhmt, Bicd2, Bicra, Bmal1, Bmp2, Bmp4, Bmp5, Bmp6, Bmp7, Bmyc, Bnip3l, Braf, Brat1, Brca1, Brca2, Brinp1, Brinp3, Brpf1, Bscl2, Bsg,
Bsx, Btbd3, Btd, Btk, Bub1b, C1galt1, C1qtnf2, C2cd4c, C3, C9orf72, Cacna1a, Cacna1c, Cacna1d, Cacna2d2, Cacnb4, Cacng2, Cadm1, Cadps2, Camk2a, Camk2b, Camk4, Camkmt, Camsap3, Cap2, Capn15,
Capn3, Capn7, Card14, Caskin1, Casq1, Casr, Cav1, Cavin3, Cbarp, Cbl, Cblif, Cbs, Cbx6, Cby1, Cc2d1a, Cc2d1b, Cc2d2a, Ccdc198, Ccdc3, Ccdc39, Ccdc57, Ccdc88a, Ccdc88c, Cckbr, Ccl2,
Ccnb2, Ccnd1, Ccny, Ccr10, Ccr2, Cd151, Cd36, Cd59a, Cd74, Cdc42ep1, Cdh23, Cdk2, Cdk4, Cdk5rap2, Cdk6, Cdkal1, Cdkn1a, Cdkn1c, Cdkn2c, Cdo1, Cds2, Cdx2, Cebpa, Cebpb, Celf1,
Cenpb, Cep290, Cep55, Cep63, Cerk, Cers1, Cers3, Cetn2, Cfap276, Cfap36, Cfap53, Cfap65, Cfl2, Cftr, Cga, Chaserr, Chchd10, Chd1l, Chd2, Chd7, Chia1, Chn1, Chordc1, Chrm2, Chrm3,
Chrm4, Chrna3, Chrna9, Chrne, Chst14, Chtf18, Cideb, Cimap1b, Cisd2, Cit, Cks1b, Clcf1, Clcn1, Clcn3, Clcn7, Cldn1, Cldn7, Clec16a, Clic4, Clip2, Clk1, Clmp, Cln3, Clp1, Clps,
Cltrn, Cluh, Cngb1, Cnih1, Cnot3, Cnp, Cnr1, Cntn1, Cntnap1, Cog2, Col10a1, Col12a1, Col13a1, Col19a1, Col1a1, Col1a2, Col2a1, Col4a1, Col4a3, Col4a4, Col4a5, Col5a2, Col5a3, Col6a1, Col6a2,
Col6a3, Col7a1, Colgalt1, Comp, Cop1, Cops5, Coq9, Cox14, Cpap, Cpeb4, Cpm, Cpt1c, Crbn, Crebbp, Crebrf, Creld2, Crkl, Crlf3, Csf1, Csf1r, Csgalnact1, Csmd3, Csnk1d, Csrp3, Cst6,
Ctnna2, Ctsc, Ctsd, Ctsf, Ctsk, Ctsl, Cul3, Cul4b, Cul7, Cul9, Cux1, Cxcl14, Cybb, Cybc1, Cycs, Cyld, Cyp11b2, Cyp27b1, Cyp2c70, Cyp4f39, Dab1, Dact3, Dag1, Dagla, Dbi,
Dbn1, Dbnl, Dcaf5, Dclre1c, Ddr2, Ddx10, Ddx52, Dedd, Degs1, Derl2, Dgat1, Dgat2, Dguok, Dhcr24, Dio2, Dip2a, Disc1, Dkc1, Dkk2, Dlg4, Dlk1, Dll1, Dmbx1, Dmd, Dnaaf3,
Dnaja1, Dnajc10, Dnajc11, Dnajc19, Dnajc3, Dnajc30, Dnajc5, Dnajc6, Dnm2, Dnm3os, Dnmt3a, Dock7, Dok1, Dok7, Dpp3, Dpp4, Dpp9, Drd1, Drd2, Drg2, Drgx, Dsc1, Dse, Dsg3, Dsg4,
Dst, Duox2, Dusp1, Dusp26, Dusp6, Dym, Dync1h1, Dyrk1a, E2f1, E2f3, E2f4, E330023G01Rik, Ebf2, Ebp, Ecsit, Eda, Edaradd, Edn2, Ednra, Ednrb, Eef1a2, Efna5, Egfr, Egln1, Egr1,
Egr2, Ehd1, Eif2ak3, Eif2b4, Eif2b5, Eif3e, Eif3m, Eif4e, Eif4ebp1, Eif4h, Eif6, Elf3, Elk4, Elmod1, Elmod3, Elovl4, Elp1, Elp2, Elp6, Eml1, Enam, Eng, Enpp1, Entpd5, Epc1,
Epcam, Epg5, Eprs1, Eps15l1, Erbb3, Ercc1, Ercc2, Ercc4, Ercc6, Ereg, Erp44, Esam, Esco1, Esr1, Esrra, Ets1, Etv5, Evc2, Evx2, Ewsr1, Eya3, Eya4, Ezr, F3, Fabp12,
Fads2, Fah, Fam107b, Fam20c, Fam219a, Fam76b, Fam83g, Fan1, Fanca, Fancd2, Fance, Fanci, Fancm, Far1, Fbln1, Fbn1, Fbxl4, Fbxo11, Fbxo38, Fbxo41, Fbxw8, Fcgr2b, Fcor, Fem1a, Fez1,
Ffar2, Ffar3, Fgf10, Fgf13, Fgf14, Fgf23, Fgf3, Fgf8, Fgfr2, Fgfr3, Fgfr4, Fgl2, Fhl1, Fig4, Fign, Fkbp4, Fkbp8, Fkrp, Flnb, Flt3, Fmo5, Fndc4, Fnip1, Fos, Foxa1,
Foxb1, Foxf1, Foxi3, Foxj1, Foxk2, Foxl2, Foxn1, Foxn3, Foxp2, Foxp3, Fpgs, Frrs1l, Fryl, Fshr, Fto, Ftsj1, Fuom, Fus, Fzd4, Fzd9, G0s2, G6pc1, G6pc3, Gabbr1, Gabbr2,
Gabra1, Gabrb3, Gad2, Galc, Gamt, Gan, Gap43, Garem1, Garin1a, Gars1, Gata2, Gatm, Gba1, Gbp2b, Gcdh, Gcgr, Gch1, Gck, Gdf15, Gdf5, Gdf6, Gfap, Gfi1, Gfm1, Gfra2,
Gga1, Gga3, Ggt1, Gh, Ghr, Ghrh, Ghrhr, Ghsr, Gigyf2, Gimap5, Gip, Gipc1, Git1, Gja1, Gjb1, Glb1, Glg1, Glp1r, Glra1, Gmnc, Gmppa, Gna11, Gnai2, Gnao1, Gnas,
Gnaz, Gnb1, Gnb5, Gne, Gng3, Gnpat, Gnptab, Gnrh1, Golga2, Golm1, Gpam, Gpd2, Gper1, Gpi1, Gpr119, Gpr132, Gpr27, Gpr50, Gpr82, Gpr83, Gpr85, Gpsm1, Gpx1, Grb10, Grb14,
Gria2, Gria3, Gria4, Grid1, Grid2, Grik1, Grik2, Grin1, Grin2d, Grin3b, Grm1, Grm5, Grn, Gse1, Gsk3a, Gstz1, Gsx1, Gt(ROSA)26Sor, Gtf2ird1, Gucy1b1, Gulo, Gys2, H6pd, Hacd1, Hacd2,
Hadh, Hadhb, Haglr, Hamp, Hap1, Hat1, Hax1, Hbs1l, Hcn2, Hdac2, Hdac4, Hecw2, Hells, Helt, Helz2, Hexa, Hexb, Hgs, Hgsnat, Hif1an, Hint1, Hip1, Hipk2, Hivep2, Hk2,
Hmbs, Hmces, Hmga1, Hmga2, Hmgb1, Hmgcs2, Hmox1, Hmx1, Hnf1a, Hnf4a, Hnrnpd, Hnrnph2, Hoxa9, Hoxc13, Hoxd13, Hp1bp3, Hpdl, Hprt1, Hpse2, Hr, Hrc, Hrh1, Hs6st1, Hsd17b4, Hsf1,
Hspg2, Htr2b, Htr2c, Htr3a, Htr6, Htra2, Htt, Hydin, Iars1, Ibsp, Id2, Id4, Ide, Ids, Ifit1, Ifitm5, Ifrd1, Ifrd2, Ift122, Igf1, Igf1r, Igf2, Igf2bp1, Igf2bp2, Igfals,
Igfbp4, Igfbp7, Ighmbp2, Ikbkb, Ikbke, Ikbkg, Ikzf2, Il10, Il15, Il18bp, Il1r1, Il1rn, Il2, Il22, Il2ra, Il2rb, Il4ra, Il6, Il6st, Ilrun, Immp2l, Impact, Ing1, Inha, Inhba,
Inpp1, Inpp4a, Inpp5a, Inpp5d, Inppl1, Ins2, Insig1, Insr, Invs, Irs1, Irs2, Irs4, Irx3, Islr, Itga11, Itgb1, Itgb1bp1, Itgb6, Itpa, Itprid2, Itsn1, Jag1, Jak1, Jcad, Jhy,
Jun, Jund, Kalrn, Kansl1, Kat14, Kat2a, Kat6a, Kat6b, Kazn, Kbtbd13, Kbtbd2, Kcna2, Kcna3, Kcne2, Kcnj10, Kcnj11, Kcnj6, Kcnj8, Kcnk5, Kcnma1, Kcnq1, Kcnq1ot1, Kdm3b, Kdm4c, Kdm4d,
Kdm5b, Kdm5c, Keap1, Khdrbs1, Kif14, Kif26a, Kif4, Kifbp, Kiss1r, Kit, Kitl, Kl, Klb, Klc1, Klf3, Klhl1, Klhl24, Klhl31, Klhl40, Klhl41, Kmt2a, Kmt2d, Kmt2e, Kmt5b, Kpna6,
Kras, Krt1, Krt10, Krt16, Krt6a, Krt6b, Krt8, Krtap8-1, Ky, L1cam, Lama2, Lama3, Lama4, Lamb2, Lamb3, Lamp2, Large1, Lasp1, Lat, Lats1, Ldb3, Lepr, Lgi1, Lgi4, Lgmn,
Lgr4, Lhcgr, Lhx3, Lhx8, Lif, Lifr, Lig1, Lig4, Lin28a, Lin7c, Lipa, Lipe, Lipi, Lmf1, Lmna, Lmnb1, Lmo7, Lmod2, Lmod3, Lmtk3, Lncpint, Lpar1, Lpin1, Lpin3, Lrfn2,
Lrig1, Lrig2, Lrig3, Lrp5, Lrp6, Lrrc4b, Lrrc7, Lrrc8a, Lrtm2, Lrwd1, Lsamp, Ltb, Ltbp1, Ltbp3, Ltbp4, Ltn1, Lum, Lypd3, Lztr1, Mad2l2, Maf1, Mafb, Mafg, Magel2, Magoh,
Maml1, Man2b1, Manf, Map1b, Map2, Map2k2, Map4, Mapk8, Mapt, Marchf5, Marchf6, Marchf9, Mark2, Mark3, Masp1, Matn3, Matr3, Mbd5, Mbp, Mc4r, Mchr1, Mcidas, Mcoln1, Mcph1, Mcrip1,
Mcu, Mdga2, Mdm2, Me1, Mecom, Mecp2, Med30, Mefv, Meg3, Mest, Mettl5, Mex3a, Mex3b, Mfsd1, Mfsd12, Mfsd14a, Mfsd2a, Mgp, Mib2, Mier1, Miga2, Mindy1, Mir140, Mir199a-2, Mir205,
Mir205hg, Mir22, Mir505, Mir592, Mir92-1, Mirc35hg, Mkks, Mkrn2, Mkrn3, Mlxipl, Mmp14, Mmp20, Mmp7, Mmut, Mocos, Mocs2, Mogat1, Mplkip, Mpp1, Mpv17, Mpzl1, Mpzl3, Mrpl3, Msi2, Mstn,
mt-Co1, mt-Rnr2, Mta1, Mta3, Mtarc2, Mtcl1, Mterf2, Mtf2, Mthfr, Mtm1, Mtmr2, Mto1, Mtor, Mtrr, Muc4, Musk, Myc, Myh1, Myh11, Myh3, Myh4, Myl12b, Mylk4, Mylpf, Myo10,
Myo5a, Myo5b, Myo7a, Myoz1, Myrip, Mysm1, Naa10, Naa38, Naca, Nacc1, Naglu, Nags, Nat10, Nav2, Nbea, Nbn, Ncald, Ncaph2, Nckap1l, Ncoa2, Ncoa3, Ncor1, Ncor2, Ndfip1, Ndrg1,
Ndufs6, Neat1, Neb, Nedd4, Negr1, Nek7, Nemf, Neu1, Neurl2, Neurod2, Neurod4, Neurog3, Nexn, Nfe2l2, Nfil3, Nfix, Nfkb2, Nfkbia, Nfxl1, Ngf, Ninj2, Ninl, Nipal4, Nipbl, Nisch,
Nkx2-3, Nln, Nlrc3, Nlrp1a, Nlrp3, Nlrx1, Nme1, Nmur2, Nod2, Nono, Nos1, Nos3, Notch2, Notch3, Notum, Nox3, Npas3, Npc1, Npc2, Npffr2, Nppc, Npr2, Npr3, Npy, Npy2r,
Npy4r, Npy6r, Nqo1, Nr1d1, Nr1h4, Nr2c2, Nr2e1, Nr2f1, Nr3c2, Nr5a1, Nras, Nrcam, Nrg1, Nrg2, Nrn1, Nrxn2, Nsdhl, Nsun2, Ntf3, Ntmt1, Ntrk1, Ntrk2, Nts, Nudcd3, Nwd2,
Oca2, Ogt, Ola1, Olfm1, Opa1, Opa3, Or4m1, Orai1, Ostm1, Otc, Otop1, Otp, Otud7a, Otud7b, Otx1, Ovol1, P2rx7, Pa2g4, Pacsin1, Pah, Pank2, Pantr2, Pappa, Pappa2, Park7,
Parl, Parp1, Parp6, Parvb, Patz1, Pax5, Pax7, Pbx4, Pcbp1, Pcbp2, Pcbp4, Pcdha9, Pcif1, Pcmt1, Pcna, Pcsk1, Pcsk1n, Pdcd6ip, Pde10a, Pde4d, Pde6d, Pdia6, Pdlim7, Pdpk1, Pdss2,
Pdx1, Pdyn, Pdzd8, Pea15a, Peds1, Peg3, Per1, Percc1, Pex1, Pex10, Pex11b, Pex13, Pex3, Pex5, Pex7, Pfas, Pfdn1, Pfn1, Pgam5, Pglyrp1, Pglyrp2, Pglyrp3, Pglyrp4, Phex, Phf2,
Phf20, Phf6, Phospho1, Phox2a, Phyh, Pi4k2a, Picalm, Pik3c2a, Pik3c3, Pik3ca, Pik3cb, Pik3cg, Pik3r1, Pik3r2, Pikfyve, Pin1, Pink1, Pip4k2b, Pitpna, Pitx3, Pja2, Pkd1, Pknox1, Pkp1, Pkp3,
Pla2g1b, Pla2g2f, Pla2g4a, Pla2g6, Plaa, Plagl2, Plau, Plcb1, Pld4, Plec, Plekhm2, Plg, Plgrkt, Plin2, Plp1, Plppr4, Plvap, Pmch, Pmm2, Pnpla7, Pnpla8, Pnrc2, Poc1a, Pogz, Pole4,
Polg, Polr1e, Polr2a, Polr3gl, Popdc2, Por, Postn, Pot1a, Pot1b, Pou1f1, Pou2af1, Pou4f3, Pparg, Ppargc1a, Ppargc1b, Ppib, Ppp1r13b, Ppp1r13l, Ppp1r3b, Ppp1r9b, Ppp2r5c, Ppp3ca, Ppp3cb, Ppp5c, Pqbp1,
Prcp, Prdm8, Prdx3, Prep, Prepl, Prex1, Prex2, Prf1, Prg4, Prkab1, Prkaca, Prkar2b, Prkcd, Prkch, Prkdc, Prkg2, Prkn, Prkra, Prlr, Prmt3, Prmt7, Prmt9, Prnp, Prodh, Prokr2,
Prrt2, Prss12, Prss33, Prss8, Prx, Psap, Psen1, Ptf1a, Ptges3, Ptgs2, Pthlh, Ptma, Ptp4a2, Ptp4a3, Ptpn1, Ptpn11, Ptpn14, Ptpn6, Ptprd, Ptprs, Pttg1, Pum1, Pura, Pus1, Pxylp1,
Pycr2, Qprt, Qrfp, R3hdml, Rab18, Rab27a, Rab33b, Rab39b, Rab6b, Rab8a, Rack1, Rad18, Rad50, Raf1, Rag2, Rai1, Ramp3, Ranbp1, Ranbp9, Rapgef3, Rarb, Rarg, Rasd2, Rasgrf1, Rassf2,
Rb1, Rbl1, Rbm38, Rbm4, Rc3h1, Rc3h2, Rcan1, Rcan2, Recql4, Relb, Reln, Ren1, Rere, Ret, Retreg3, Rev1, Rgcc, Rgn, Rgs10, Rgs4, Rgs5, Rgs7, Rhbdf1, Rhbdf2, Rhcg,
Rhobtb3, Rhot2, Ric1, Rigi, Rims4, Ripk1, Ripk4, Rit1, Rln1, Rln3, Rmi1, Rnd3, Rnf10, Rnf145, Rnf168, Rnf208, Rnf213, Rnf8, Rock2, Rogdi, Rorc, Rpl24, Rpl27a, Rpl29, Rpl38,
Rpl5, Rps12, Rps19, Rps2, Rps27l, Rps6ka3, Rps6kb1, Rras2, Rrm2b, Rsph1, Rsph9, Runx1, Runx1t1, Runx2, Runx3, Ruvbl1, Rxfp2, Rxfp4, Ryk, Ryr1, Ryr2, Safb, Samd1, Samd4, Sardh,
Sbf1, Sbno2, Scarb2, Scgb1a1, Sclt1, Scn1a, Scn2a, Scn4a, Scn5a, Scn8a, Scnn1b, Scnn1g, Scube2, Scyl1, Sdccag8, Sdr9c7, Sec24a, Sele, Selenop, Selp, Sema3a, Septin8, Serinc1, Serp1, Serpine1,
Serpini2, Sertad2, Setmar, Sftpc, Sftpd, Sgcg, Sgms1, Sgpl1, Sgta, Sh2b1, Sh3pxd2b, Shank2, Shank3, Sharpin, Shh, Shox2, Siah1a, Sidt2, Sik1, Sik3, Sirpa, Sirt1, Sirt6, Sirt7, Six1,
Skil, Skp2, Sla2, Slc10a1, Slc10a2, Slc10a7, Slc11a2, Slc12a1, Slc12a2, Slc12a5, Slc12a6, Slc12a7, Slc13a1, Slc13a5, Slc14a1, Slc14a2, Slc17a5, Slc17a7, Slc18a2, Slc19a1, Slc19a3, Slc23a4, Slc24a4, Slc25a12, Slc25a21,
Slc25a38, Slc26a3, Slc26a4, Slc26a5, Slc27a4, Slc27a5, Slc29a1, Slc2a1, Slc2a2, Slc2a8, Slc2a9, Slc30a10, Slc30a4, Slc30a5, Slc30a7, Slc34a1, Slc35c1, Slc35e1, Slc37a4, Slc38a10, Slc38a3, Slc38a4, Slc39a14, Slc3a1, Slc40a1,
Slc43a2, Slc44a4, Slc4a1, Slc4a10, Slc4a4, Slc52a3, Slc5a1, Slc5a2, Slc6a1, Slc6a19, Slc6a2, Slc6a3, Slc6a5, Slc6a6, Slc6a8, Slc6a9, Slc7a1, Slc7a10, Slc7a7, Slc9a1, Slit3, Slitrk1, Slitrk6, Slurp1, Slurp2,
Slx4, Smad2, Smad3, Smad7, Smarcad1, Smarcal1, Smarcb1, Smc3, Smc6, Smdt1, Smndc1, Smoc1, Smpd1, Sms, Smtn, Snap25, Snap91, Snrk, Snrnp40, Snrpn, Snx10, Snx27, Snx5, Socs1, Socs6,
Socs7, Sod1, Sod2, Son, Sos1, Sox14, Sox3, Sox8, Sox9, Sp4, Sp6, Sparc, Spast, Spg11, Spg7, Spindoc, Spink1, Spns2, Sppl3, Spr, Spred1, Spred2, Sprn, Sprtn, Spry4,
Spryd3, Sptbn1, Sptbn4, Sptssb, Src, Srrm3, Srsf7, Sstr5, St14, St18, St6galnac2, Star, Stard13, Stard4, Stat3, Stat5b, Stim1, Sting1, Stk36, Stk40, Stra6, Strbp, Stub1, Stx11, Stx1a,
Stxbp5l, Sulf2, Supt7l, Surf1, Synb, Syne1, Sypl2, Syt2, Sytl4, Tacr3, Tafa5, Taok1, Tarbp2, Tardbp, Tars1, Tax1bp1, Tbc1d1, Tbc1d2, Tbl1xr1, Tcf20, Tcf4, Tcf7l2, Tcirg1, Ten1, Tenm4,
Tent5a, Terc, Tert, Tet1, Tet2, Tff1, Tfr2, Tg, Tgfb1, Tgfb2, Tgfbi, Tgm1, Th, Thbs4, Themis2, Thoc1, Thoc2, Thra, Thrb, Timm8a1, Timp1, Timp3, Tkt, Tle4, Tlr2,
Tlr4, Tmc6, Tmcc2, Tmco1, Tmeff2, Tmem116, Tmem119, Tmem203, Tmem218, Tmem68, Tmem94, Tmem98, Tmprss15, Tnf, Tnfaip8l2, Tnfsf11, Tnik, Tnip1, Tnks2, Tnn, Tnni2, Tnnt3, Tnrc6b, Tns3, Tomm7,
Tomt, Topors, Tor1a, Tph2, Tpi1, Tpmt, Tpo, Tpp2, Tpst1, Traf2, Traf3, Traf4, Traf6, Trafd1, Trap1, Trat1, Trex1, Trhr, Trib1, Trib2, Trim37, Trim66, Trmt10a, Trp53, Trp53bp1,
Trp73, Trpv2, Trpv4, Trpv5, Tsc22d3, Tshb, Tshr, Tslp, Tsn, Ttc7, Ttc8, Ttll1, Ttll4, Ttn, Tuba1a, Tubb4a, Tusc2, Tut4, Twf1, Twist2, Twnk, Twsg1, Tyrp1, Ube2a, Ube2j1,
Ube3a, Ube3b, Ubl4a, Ubr1, Ubr3, Uchl1, Uchl3, Ucp1, Ucp2, Ufl1, Ugt8a, Uhrf1, Ulk4, Umod, Unc5c, Unc79, Unc93b1, Usp1, Usp12, Usp14, Usp19, Usp20, Usp22, Usp33, Usp42,
Utf1, Vamp2, Vcp, Vcpip1, Vdr, Vegfa, Vgf, Vgll4, Vipr1, Vipr2, Vldlr, Vps54, Vti1b, Wasf1, Washc5, Wbp2, Wdr37, Wdr4, Wdr47, Wdr72, Wdr81, Wfs1, Whrn, Wnt2, Wwox,
Wwtr1, Xdh, Xirp1, Xirp2, Xpa, Xpnpep1, Xrcc6, Zbtb20, Zc3hc1, Zcchc8, Zdbf2, Zdhhc13, Zdhhc17, Zdhhc3, Zdhhc9, Zfand2b, Zfand5, Zfhx3, Zfp106, Zfp148, Zfp202, Zfp251, Zfp30, Zfp36, Zfp410,
Zfp423, Zfp462, Zfp469, Zfp521, Zfp644, Zfp750, Zfp760, Zfp768, Zfx, Zfyve26, Zfyve27, Zic1, Zic4, Zic5, Zmpste24, Zmynd10, Zmynd8, Zranb1, Zscan10, Zswim6

Set: MP_DECREASED_TOTAL_TISSUE_MASS
decreased physical bulk or volume of the body including lean body mass, fat body mass, and bone tissue
Exact source: MP:0012322
